GO term: formation of quadruple SL/U4/U5/U6 snRNP
Species: Mus musculus
Database: Gene Ontology annotations
Description: Formation of a quadruple snRNP complex composed of the spliced leader (SL) RNA along with the U4/U6-U5 tri-snRNP complex. Interactions that may facilitate this include a duplex between the SL and U6 RNAs and interactions between the U5 RNA and the exon sequence at the 5' splice site within the SL RNA.
Identifier: GO:0000353
Parent terms: is a protein-RNA complex assembly; part of mRNA trans splicing, SL addition
Aspect: biological process
Evidence codes: IEA electronic annotation

Genes annotated directly: involved in, IEA (792):
Gm25205, Gm22229, Gm24695, Gm25716, Gm22951, Gm23856, Gm23848, Gm25634, Gm22623, Gm22783, Gm24316, Gm25705, Gm25253, Gm22675, Gm24296, Gm22251, Gm26441, Gm22974, Gm23610, Gm25024, Gm22392, Gm25886, Gm22114, Gm24430, Gm26228,
Gm22827, Gm25538, Gm22808, Gm25143, Gm23641, Gm22887, Gm24185, Gm23242, Gm24162, Gm24435, Gm26501, Gm23947, Gm23941, Gm23275, Gm23585, Gm22628, Gm22448, Gm23241, Gm23573, Gm23790, Gm23293, Gm23981, Gm25362, Gm26239, Gm22716,
Gm24285, Gm22950, Gm22618, Gm25628, Gm26279, Gm22381, Gm22663, Gm25740, Gm22764, Gm24388, Gm22056, Gm24897, Gm24042, Gm26449, Gm24468, Gm25930, Gm24925, Gm26446, Gm22249, Gm24508, Gm25464, Gm24150, Gm24928, Gm24267, Gm22260,
Gm24437, Gm26164, Gm26076, Gm24917, Gm24002, Gm25805, Gm22169, Gm24878, Gm23622, Gm24218, Gm24456, Gm25099, Gm24592, Gm25268, Gm22500, Gm24003, Gm24261, Gm24569, Gm25081, Gm24018, Gm25177, Gm24537, Gm25565, Gm25160, Gm23463,
Gm23349, Gm25080, Gm26176, Gm24593, Gm25968, Gm25644, Gm23041, Gm23113, Gm25332, Gm26335, Gm25652, Gm26325, Gm25552, Gm22491, Gm24661, Gm25598, Gm23326, Gm23459, Gm23144, Gm25112, Gm25619, Gm25718, Gm24449, Gm23678, Gm24423,
Gm25987, Gm26369, Gm23725, Gm23523, Gm22606, Gm23793, Gm25312, Gm24492, Gm23434, Gm26203, Gm22306, Gm25937, Gm24630, Gm26091, Gm26000, Gm23503, Gm25600, Gm25327, Gm22720, Gm24546, Gm22605, Gm23942, Gm25141, Gm24393, Gm26177,
Gm22165, Gm22746, Gm25412, Gm25207, Gm22591, Gm24861, Gm23258, Gm23428, Gm23712, Gm24669, Gm22638, Gm25404, Gm24459, Gm24875, Gm23847, Gm25596, Gm25431, Gm22378, Gm26065, Gm24848, Gm24965, Gm26084, Gm22633, Gm23819, Gm25618,
Gm26226, Gm23691, Gm22747, Gm26189, Gm23316, Gm23627, Gm24631, Gm26066, Gm26011, Gm26061, Gm22935, Gm22446, Gm24259, Gm25006, Gm24919, Gm25811, Gm25323, Gm26138, Gm25879, Gm25279, Gm23977, Gm23423, Gm23117, Gm23483, Gm26497,
Gm23248, Gm22458, Gm24552, Gm23625, Gm26054, Gm22583, Gm25328, Gm24651, Gm22013, Gm25629, Gm25781, Gm25672, Gm24646, Gm23102, Gm22474, Gm22070, Gm23507, Gm25078, Gm22140, Gm25810, Gm24381, Gm23186, Gm24737, Gm25337, Gm24527,
Gm26253, Gm24126, Gm24538, Gm26022, Gm26327, Gm22557, Gm25179, Gm23138, Gm22351, Gm24947, Gm25104, Gm25924, Gm24968, Gm24635, Gm25797, Gm23337, Gm24086, Gm26403, Gm22045, Gm23754, Gm22079, Gm25521, Gm24168, Gm25380, Gm23805,
Gm23629, Gm23940, Gm23429, Gm23864, Gm23545, Gm22997, Gm23185, Gm22977, Gm23194, Gm25918, Gm22215, Gm22265, Gm24887, Gm24457, Gm25524, Gm26056, Gm25819, Gm25453, Gm24202, Gm23151, Gm23461, Gm25425, Gm23431, Gm24863, Gm23312,
Gm25335, Gm24836, Gm24927, Gm23103, Gm23623, Gm25061, Gm26314, Gm23731, Gm26375, Gm23730, Gm26181, Gm24319, Gm24378, Gm24846, Gm25563, Gm25895, Gm22286, Gm25995, Gm22061, Gm22364, Gm26129, Gm25047, Gm23410, Gm22452, Gm23124,
Gm25126, Gm25814, Gm23378, Gm24856, Gm23080, Gm25199, Gm25633, Gm25101, Gm22883, Gm26072, Gm22975, Gm25935, Gm25670, Gm26371, Gm25637, Gm25135, Gm23966, Gm24207, Gm25008, Gm22107, Gm22089, Gm24668, Gm24374, Gm25794, Gm25801,
Gm23579, Gm22287, Gm25039, Gm25929, Gm25257, Gm25518, Gm25494, Gm23422, Gm22885, Gm23648, Gm22264, Gm23205, Gm23970, Gm25827, Gm22305, Gm26485, Gm22829, Gm23003, Gm26139, Gm25131, Gm23035, Gm22971, Gm24256, Gm23655, Gm26271,
Gm22818, Gm24797, Gm24708, Gm25799, Gm26479, Gm22208, Gm22365, Gm22828, Gm26454, Gm25899, Gm22090, Gm25525, Gm23038, Gm23570, Gm24263, Gm24754, Gm22549, Gm22212, Gm23614, Gm26214, Gm22302, Gm25964, Gm26257, Gm22479, Gm26178,
Gm25739, Gm22805, Gm23690, Gm25204, Gm23645, Gm22956, Gm26227, Gm25284, Gm22297, Gm23169, Gm24035, Gm22281, Gm22766, Gm22113, Gm22523, Gm23889, Gm23055, Gm22911, Gm22294, Gm23794, Gm22004, Gm23901, Gm22443, Gm24131, Gm22116,
Gm24099, Gm24536, Gm23210, Gm23287, Gm23093, Gm24502, Gm26143, Gm26411, Gm24905, Gm23196, Gm26071, Gm24382, Gm23097, Gm25698, Gm24268, Gm24465, Gm22621, Gm23656, Gm22359, Gm26099, Gm22444, Gm26359, Gm22708, Gm23096, Gm26049,
Gm25401, Gm26424, Gm25313, Gm22069, Gm26402, Gm23229, Gm25897, Gm22236, Gm23355, Gm25815, Gm23538, Gm24164, Gm24775, Gm23116, Gm22259, Gm22550, Gm23649, Gm24311, Gm23025, Gm25755, Gm22005, Gm25622, Gm22965, Gm24582, Gm24129,
Gm25834, Gm25898, Gm22106, Gm24304, Gm25045, Gm26437, Gm23975, Gm25326, Gm22290, Gm23247, Gm23926, Gm25516, Gm22886, Gm23846, Gm26285, Gm25792, Gm22063, Gm22476, Gm24521, Gm23059, Gm22733, Gm24043, Gm22597, Gm25186, Gm22055,
Gm22509, Gm24198, Gm25806, Gm22769, Gm25054, Gm25512, Gm24701, Gm26187, Gm22263, Gm25873, Gm24121, Gm24686, Gm25681, Gm22540, Gm24504, Gm26430, Gm25609, Gm26062, Gm22740, Gm24594, Gm25364, Gm23677, Gm22686, Gm25416, Gm25851,
Gm26101, Gm22645, Gm23721, Gm24481, Gm22578, Gm26207, Gm25903, Gm26127, Gm22454, Gm23044, Gm23958, Gm22139, Gm26125, Gm22308, Gm24839, Gm23143, Gm22929, Gm22148, Gm24565, Gm23448, Gm23676, Gm24678, Gm24697, Gm22157, Gm25354,
Gm22019, Gm24611, Gm22087, Gm24667, Gm23203, Gm24735, Gm23318, Gm25147, Gm23452, Gm26128, Gm23350, Gm23140, Gm26002, Gm22122, Gm24414, Gm23390, Gm25684, Gm24765, Gm22078, Gm24704, Gm25549, Gm25269, Gm26420, Gm26038, Gm23137,
Gm26104, Gm22336, Gm22717, Gm24870, Gm22060, Gm24384, Gm24750, Gm22450, Gm25217, Gm24796, Gm22418, Gm24223, Gm22654, Gm24399, Gm23520, Gm26378, Gm23002, Gm26008, Gm26425, Gm24097, Gm25245, Gm24204, Gm25623, Gm23331, Gm24762,
Gm24410, Rnu5g, Gm25023, Gm26245, Gm26468, Gm25599, Gm25768, Gm24921, Gm25982, Gm24491, Gm26328, Gm25390, Gm25142, Gm25828, Gm23567, Gm25558, Gm25321, Gm23244, Gm23032, Gm23207, Gm23111, Gm25696, Gm22969, Gm23515, Gm22296,
Gm25867, Gm26107, Gm22576, Gm23815, Gm25881, Gm24707, Gm24535, Gm24892, Gm22335, Gm26064, Gm22753, Gm22279, Gm24490, Gm22127, Gm23148, Gm22575, Gm24178, Gm22062, Gm22779, Gm23924, Gm24448, Gm26373, Gm25020, Gm23042, Gm23167,
Gm24716, Gm22057, Gm23817, Gm25384, Gm26435, Gm22577, Gm24871, Gm24128, Gm25798, Gm25414, Gm23792, Gm27449, Gm24676, Gm23302, Gm25102, Gm24356, Gm24817, Gm26133, Gm23402, Gm26131, Gm23858, Gm23379, Gm24614, Gm22307, Gm24149,
Gm23308, Gm24461, Gm25176, Gm25322, Gm23851, Gm22845, Gm26500, Gm23932, Gm24265, Gm22608, Gm26206, Gm23104, Gm24464, Gm22333, Gm25985, Gm23535, Gm25626, Gm26111, Gm24596, Gm24517, Gm22301, Gm23142, Gm25132, Gm25578, Gm24655,
Gm23445, Gm24292, Gm24445, Gm26240, Gm24392, Gm25522, Gm23264, Gm23354, Gm24901, Gm26063, Gm25784, Gm26204, Gm25137, Gm24805, Gm25270, Gm23298, Gm22542, Gm24400, Gm25294, Gm23191, Gm25473, Gm23013, Gm23341, Gm26478, Gm22685,
Gm24851, Gm26017, Gm26166, Gm24254, Gm23199, Gm23453, Gm23733, Gm22681, Gm23125, Gm22085, Gm25014, Gm25289, Gm24182, Gm26331, Gm24407, Gm24283, Gm25812, Gm23462, Gm26487, Gm23506, Gm23214, Gm22044, Gm22321, Gm23814, Gm24340,
Gm23714, Gm24211, Gm22502, Gm23219, Gm24317, Gm24612, Gm22573, Gm22226, Gm24415, Gm22985, Gm26255, Gm24142, Gm22593, Gm24867, Gm23269, Gm22572, Gm23516, Gm22880, Gm25163, Gm25482, Gm25657, Gm25235, Gm23421, Gm26439, Gm22421,
Gm22503, Gm25258, Gm22960, Gm22129, Gm22543, Gm25875, Gm23412, Gm22699, Gm23460, Gm23216, Gm24141, Gm23095, Gm24144, Gm25450, Gm23057, Gm23955, Gm25793, Gm25457, Gm25579, Gm23058, Gm23056, Gm26122, Gm26055, Gm24499, Gm26159,
Gm22995, Gm24522, Gm22245, Gm22749, Gm24674, Gm23407, Gm25577, Gm23231, Gm22345, Gm24116, Gm24234, Gm23369, Gm26180, Gm22067, Gm22221, Gm26254, Gm22021
